# Renal Tubulointerstitial Disease

Organism: Homo sapiens
Source: PanelApp Australia gene panels (green: diagnostic grade; amber: borderline; red: low evidence)

This panel was developed and is maintained by the KidGen Collaborative. It is a consensus panel used by VCGS and RMH.

Genes on the panel (8):
- FAN1 (FANCD2 and FANCI associated nuclease 1): green, (biallelic; Interstitial nephritis, karyomegalic, MIM#	614817) PMID:22772369 PMID:16678356
- UMOD (uromodulin): green, (monoallelic; Autosomal Dominant Tubulointerstitial disease (ADTKD-UMOD); Glomerulocystic kidney disease with hyperuricemia and isosthenuria 609886) PMID:32954071 PMID:32847529
- REN (renin): green, (monoallelic; Autosomal dominant tubulointerstitial disease) PMID:31586593 PMID:31406136
- JAG1 (jagged canonical Notch ligand 1): green, (monoallelic; JAG1-related autosomal dominant tubulointerstitial kidney disease; Alagille syndrome, MONDO:0007318)
- DNAJB11 (DnaJ heat shock protein family (Hsp40) member B11): green, (monoallelic; Polycystic kidney disease 6 with or without polycystic liver disease, MIM#618061) PMID:29706351 PMID:29777155
- MUC1 (mucin 1, cell surface associated): green, (monoallelic; Medullary cystic kidney disease 1, MIM# 174000) PMID:23396133
- HNF1B (HNF1 homeobox B): green, (monoallelic; Diabetes mellitus, noninsulin-dependent 125853 AD; Renal cysts and diabetes syndrome 137920 AD) PMID:25536396 PMID:11845238
- SEC61A1 (SEC61 translocon subunit alpha 1): green, (monoallelic; Hyperuricemic nephropathy, familial juvenile, 4, MIM# 617056) PMID:27392076

Parent terms: is a Renal and urinary tract disorders
